KP2 PANCREAS
Homo sapiens, Enrichr library Cancer Cell Line Encyclopedia

Set type: genes highly expressed in a cancer cell line relative to other lines
Resource: https://portals.broadinstitute.org/ccle/home

Genes (81):
ABCA12, ABHD8, ABO, ADGRF4, BCO1, BTBD16, CAPS, CATSPER1, CFAP126, CFAP45, CFAP54, CFAP69, CFAP70, CIMAP3, CLTRN, CLXN, COL4A4, CREG2, CST5, DHRS9, DIRAS3, DNAI7, DRC1, DRD1, EFHC2,
FAM81B, FBLN1, FBXL17, FNDC11, FOXJ1, GKN1, H1-5, IQSEC2, KLHDC7A, KLK6, KLRC3, KRT13, KRT20, LOC100129827, LOC100287896, LOC100288198, LOC100506418, LOC100507218, LOC100507291, LOC100507547, LOC285943, LOC338651, LOC641467, LOC727869, LRRC23,
LY6D, MB, MMEL1, MOB3C, MUC16, NALCN, PADI1, PKD1L2, PLEKHG6, PROM2, RDM1, RHBDL2, RNASE1, SMIM5, SNCG, SORCS2, SPAG16, SPATA17, SRGAP3, SYCE1, SYT8, TMEM40, TMPRSS11E, TNNI2, UPK3B,
VGLL1, VWA5A, WFDC3, WNT7A, ZNF436-AS1, ZNF488
